Set: PMC6584754-Table 3.XLS-down Patient Vs Control-GeneSymbol
Species: Homo sapiens
Database: Enrichr library Rummagene signatures
Study: PMC6584754
Set type: gene sets mined from supplementary tables of open-access papers
Resource: https://rummagene.com/

Labelled down (176):
ABLIM3, ACACA, ACSL4, AGAP1, AGFG1, AKT3, ANKFY1, APBB2, APP, ARF3, ATIC, ATP13A1, ATP5F1A, ATP5F1B, BAIAP2L1, BLTP2, BRD10, CAPRIN1, CBFA2T2, CD74, CDC42, CDC42BPB, CDK13, CEPT1, CHST15,
CNNM3, CNOT9, CNTRL, DCLK2, DDB1, DDX21, DHX33, DNAJC2, DNAJC3, DYNC2I1, EDEM2, EEF2, EFTUD2, EIF3I, EIF3K, EIF4A1, EIF4A2, ELP2, EPAS1, EPB41L2, ERCC6L2, FADS2, FAM120C, FBLN1, FBN1,
FLNA, FLNB, GGNBP2, GPAT4, HAPSTR1, HDAC3, HIPK3, HUWE1, IGFBP5, JAK1, KAT7, KIF1B, KLHDC2, KPNA3, LDHB, LIG1, LMAN2L, LONP2, LTBP4, MAP4, MARCHF6, MED13, MIS18BP1, MPP1, MRC2,
MTOR, NAP1L1, NAV1, NCAPD2, NEK3, NEO1, NFX1, NRBP1, NUP153, OPA1, OSBPL6, P4HB, PARP6, PARVA, PATL1, PCGF1, PCMTD1, PDCD11, PDIA6, PDS5B, PEX1, PHB2, PIK3CD, PIK3R1, PKM,
PKP4, PLA2R1, PNPO, POLR2A, PPP6R3, PRDX3, PRDX6, PRKD3, PRMT5, PRRC2A, QRICH1, R3HCC1L, RABGAP1L, RANBP1, RBM5, RIGI, RNLS, ROR2, RORA, RPL19, RPLP0, RPLP0P6, RPN2, RPS2, RPS3,
RPS6, S100A11, SAMHD1, SCAMP4, SCAP, SDHC, SECISBP2, SEPTIN11, SERPINE2, SF1, SIN3A, SLC25A3, SLC39A10, SLC3A2, SLIT2, SND1, SPARC, ST6GAL1, STAMBP, STON1, STON1-GTF2A1L, STT3A, SYK, TALDO1, TBC1D4,
THEM4, TIMP3, TLK2, TLN1, TMED4, TMEM71, TNFRSF21, TPGS2, TPI1, TXNDC11, TYMS, UBB, UBE2J2, UGGT2, USP22, USP48, VLDLR, VPS13C, XPO1, XRCC5, YPEL5, ZBTB44, ZCCHC7, ZKSCAN2, ZMYM2,
ZNF644
